Organism: Homo sapiens
Source: Harmonizome dataset TargetScan Predicted Conserved microRNA Targets
Set type: microRNA
Association: target gene-microRNA associations predicted using conserved miRNA seed sequences
Measurement: association by computational motif search

Genes (11):
- YTHDF2 (YTH N6-methyladenosine RNA binding protein F2)
- SHANK3 (SH3 and multiple ankyrin repeat domains 3)
- MTURN (maturin, neural progenitor differentiation regulator homolog)
- SHC1 (SHC adaptor protein 1)
- EFNA5 (ephrin A5)
- COPS2 (COP9 signalosome subunit 2)
- CAPN12 (calpain 12)
- ASF1A (anti-silencing function 1A histone chaperone)
- VEGFA (vascular endothelial growth factor A)
- FAM120A (family with sequence similarity 120 member A)
- FOXO1 (forkhead box O1)

Gene list: hsa-miR-4788
Link: http://www.targetscan.org/cgi-bin/targetscan/vert_70/targetscan.cgi?mirg=hsa-miR-4788
